Glia cells, Optic tecta
Danio rerio, singleCellBase

Subtypes: DRG(dormant RG); RRG(relative RG); PRG-S(proliferative RG-S); PRG-G2(proliferative RG-G2
Papers: Stochastic cell-cycle entry and cell-state- dependent fate outputs of injury- reactivated tectal radial glia in zebrafish
Tissue: Optic tecta

Markers, PMID 31442201 (1):
- mfge8a (milk fat globule EGF and factor V/VIII domain containing a)

Markers, PMID 31442201 (1):
- vim (vimentin)

Markers, PMID 31442201 (2):
- mcm2 (minichromosome maintenance complex component 2)
- pcna (proliferating cell nuclear antigen)

Markers, PMID 31442201 (2):
cdk1 nusap1
